# regulation of CAMKK-AMPK signaling cascade

Organism: Bos taurus
Source: Gene Ontology annotations
Aspect: biological process
Evidence codes: IBA biological aspect of ancestor; IEA electronic annotation

Any process that modulates the frequency, rate or extent of CAMKK-AMPK signaling cascade.

Genes annotated directly (2):
- LRRK2 (leucine rich repeat kinase 2): involved in, IEA
- HTT (huntingtin): involved in, IBA; IEA

Further genes annotated to more specific terms (1):
PCP4

Identifier: GO:1905289
Parent terms: is a regulation of calcium-mediated signaling
Regulates: regulates CAMKK-AMPK signaling cascade
Child terms with annotated genes: positive regulation of CAMKK-AMPK signaling cascade (2)
